# Kmt2e

Organism: Mus musculus
Source: miEAA, NPInter mature

microRNAs (7):
mmu-miR-25-3p mmu-miR-33-3p mmu-miR-363-3p mmu-miR-92b-3p mmu-miR-367-3p mmu-miR-32-5p mmu-miR-92a-3p
